# Proximal Convoluted Tubule Brush Border Loss MP:0011352

Organism: Mus musculus
Source: Enrichr library MGI Mammalian Phenotype Level 4 2024
Set type: genes associated with a phenotype
Resource: http://www.informatics.jax.org/

Genes (10):
- Mep1b (meprin 1 beta)
- Invs (inversin)
- Aqp11 (aquaporin 11)
- Rrm2b (ribonucleotide reductase M2 B (TP53 inducible))
- Ptgs2 (prostaglandin-endoperoxide synthase 2)
- Pkhd1 (polycystic kidney and hepatic disease 1)
- Hmox1 (heme oxygenase 1)
- Pmm2 (phosphomannomutase 2)
- Mep1a (meprin 1 alpha)
- REN
